Organism: Homo sapiens
Source: Harmonizome
Kinase-substrate interactions curated from low-throughput or high-throughput phosphoproteomics studies

NUAK1: CASP6, LATS1, PPP1R12A, TP53
  NUAK family, SNF1-like kinase, 1.  (NCBI Entrez Gene Database, 9891)
PKN3: CLIP1, EGFR
  protein kinase N3.  (NCBI Entrez Gene Database, 29941)
STK38L: NUAK1, RAB3IP, STK38L, YAP1
  serine/threonine kinase 38 like.  (NCBI Entrez Gene Database, 23012)
ULK3: ULK3
  unc-51 like kinase 3.  (NCBI Entrez Gene Database, 25989)
CDK3: ATF1, CABLES1, JUN, LIN9, RB1, TFCP2
  cyclin-dependent kinase 3. This gene encodes a member of the cyclin-dependent protein kinase family. The protein promotes entry into S phase, in part by activating members of the E2F family of transcription factors. The protein also associates with cyclin C and phosphorylates the retinoblastoma 1 protein to promote exit from G0. [provided by RefSeq, Jul 2008] (NCBI Entrez Gene Database, 1018)
GTF2F1: GTF2F1, RARG
  general transcription factor IIF, polypeptide 1, 74kDa.  (NCBI Entrez Gene Database, 2962)
NLK: FOXO1, LEF1, SMAD4, STAT3, TCF7L2
  nemo-like kinase.  (NCBI Entrez Gene Database, 51701)
RIPK1: DAB2IP, RIPK1
  receptor (TNFRSF)-interacting serine-threonine kinase 1.  (NCBI Entrez Gene Database, 8737)
TTBK2: SV2A
  tau tubulin kinase 2. This gene encodes a serine-threonine kinase that putatively phosphorylates tau and tubulin proteins. Mutations in this gene cause spinocerebellar ataxia type 11 (SCA11); a neurodegenerative disease characterized by progressive ataxia and atrophy of the cerebellum and brainstem. [provided by RefSeq, Aug 2009] (NCBI Entrez Gene Database, 146057)
SRMS: PTK6
  src-related kinase lacking C-terminal regulatory tyrosine and N-terminal myristylation sites.  (NCBI Entrez Gene Database, 6725)
CSNK1G2: CERT1
  casein kinase 1, gamma 2.  (NCBI Entrez Gene Database, 1455)
MAP4K3: MAP4K3, PRKCQ
  mitogen-activated protein kinase kinase kinase kinase 3. This gene encodes a member of the mitogen-activated protein kinase kinase kinase kinase family. The encoded protein activates key effectors in cell signalling, among them c-Jun. Alternatively spliced transcripts encoding multiple isoforms have been observed for this gene. [provided by RefSeq, Jul 2012] (NCBI Entrez Gene Database, 8491)
WEE2: CDK1
  WEE1 homolog 2 (S. pombe).  (NCBI Entrez Gene Database, 494551)
TTBK1: MAPT
  tau tubulin kinase 1.  (NCBI Entrez Gene Database, 84630)
OXSR1: SLC12A1, SLC12A2, SLC12A3
  oxidative stress responsive 1. The product of this gene belongs to the Ser/Thr protein kinase family of proteins. It regulates downstream kinases in response to environmental stress, and may play a role in regulating the actin cytoskeleton. [provided by RefSeq, Jul 2008] (NCBI Entrez Gene Database, 9943)
TP53RK: TP53
  TP53 regulating kinase.  (NCBI Entrez Gene Database, 112858)
CAMK1G: EIF4G3
  calcium/calmodulin-dependent protein kinase IG. This gene encodes a protein similar to calcium/calmodulin dependent protein kinase, however, its exact function is not known. [provided by RefSeq, Jul 2008] (NCBI Entrez Gene Database, 57172)
PIM2: BAD, CDKN1A, MYC, PKM
  Pim-2 proto-oncogene, serine/threonine kinase. This gene encodes a protooncogene that acts as a serine/threonine protein kinase. Studies determined the encoded protein functions to prevent apoptosis and to promote cell survival.[provided by RefSeq, Nov 2009] (NCBI Entrez Gene Database, 11040)
SLK: PXN
  STE20-like kinase.  (NCBI Entrez Gene Database, 9748)
PINK1: PRKN, PINK1, RHOT1, UBB
  PTEN induced putative kinase 1. This gene encodes a serine/threonine protein kinase that localizes to mitochondria. It is thought to protect cells from stress-induced mitochondrial dysfunction. Mutations in this gene cause one form of autosomal recessive early-onset Parkinson disease. [provided by RefSeq, Jul 2008] (NCBI Entrez Gene Database, 65018)
MOS: MAP2K1, MOS, MYOD1, VIM
  v-mos Moloney murine sarcoma viral oncogene homolog. MOS is a serine/threonine kinase that activates the MAP kinase cascade through direct phosphorylation of the MAP kinase activator MEK (MAP2K1; MIM 176872) (Prasad et al., 2008 [PubMed 18246541]).[supplied by OMIM, Jul 2009] (NCBI Entrez Gene Database, 4342)
KSR1: RAF1
  kinase suppressor of ras 1.  (NCBI Entrez Gene Database, 8844)
SIK3: CRTC3
  SIK family kinase 3.  (NCBI Entrez Gene Database, 23387)
GUCY2EP: GUCY2EP
  guanylate cyclase 2E, pseudogene. This olfactory specific guanylyl cyclase is part of the mammalian olfactory system and and encodes a protein involved in chemosensation in rodents. The gene has become inactivated to become a pseudogene is humans and most primates. [provided by RefSeq, Oct 2008] (NCBI Entrez Gene Database, 390226)
TNIK: TCF7L2
  TRAF2 and NCK interacting kinase. Germinal center kinases (GCKs), such as TNIK, are characterized by an N-terminal kinase domain and a C-terminal GCK domain that serves a regulatory function (Fu et al., 1999 [PubMed 10521462]).[supplied by OMIM, Mar 2008] (NCBI Entrez Gene Database, 23043)
GSG2: H3C1
  germ cell associated 2 (haspin).  (NCBI Entrez Gene Database, 83903)
CSNK1G1: APC, LRP6, RELA
  casein kinase 1, gamma 1. This gene encodes a member of the casein kinase I gene family. The encoded protein is a serine/threonine kinase that phosphorylates acidic proteins, and participates in pathways for cell growth. [provided by RefSeq, Nov 2011] (NCBI Entrez Gene Database, 53944)
PNCK: EIF4G3, HSP90AA1, HSP90AB1
  pregnancy up-regulated nonubiquitous CaM kinase. PNCK is a member of the calcium/calmodulin-dependent protein kinase family of protein serine/threonine kinases (see CAMK1; MIM 604998) (Gardner et al., 2000 [PubMed 10673339]).[supplied by OMIM, Mar 2008] (NCBI Entrez Gene Database, 139728)
CDK12: POLR2A
  cyclin-dependent kinase 12.  (NCBI Entrez Gene Database, 51755)
MAPK15: JUN, MAPK15
  mitogen-activated protein kinase 15.  (NCBI Entrez Gene Database, 225689)

Collection: PhosphoSitePlus Substrates of Kinases
